Lysozymes (LY)
Homo sapiens, HGNC gene groups

Identifier: HGNC group 1172
Parent terms: subgroup of Glycoside hydrolase family
Child terms with annotated genes: Lysozymes, g-type (LYG) (2); Lysozymes, c-type (LYZ) (9)

Lysozymes, g-type (LYG) (2):
LYG1, LYG2

Lysozymes, c-type (LYZ) (9):
- LYZL4 (lysozyme like 4)
- SPACA5B (sperm acrosome associated 5B)
- SPACA5 (sperm acrosome associated 5)
- LYZL1 (lysozyme like 1)
- LYZL6 (lysozyme like 6)
- SPACA3 (sperm acrosome associated 3)
- LALBA (lactalbumin alpha)
- LYZL2 (lysozyme like 2)
- LYZ (lysozyme)
